Organism: Mus musculus
Source: Gene Ontology annotations
Aspect: biological process
Evidence codes: IEA electronic annotation; ISO sequence orthology

Genes annotated directly (3):
- Bmp6 (bone morphogenetic protein 6): involved in, ISO; IEA
- C1qtnf1 (C1q and tumor necrosis factor related protein 1): involved in, IEA; ISO
- Dab2 (disabled 2, mitogen-responsive phosphoprotein): involved in, ISO

GO term: positive regulation of aldosterone secretion
Any process that activates or increases the frequency, rate or extent of aldosterone secretion.
Identifier: GO:2000860
Parent terms: is a positive regulation of mineralocorticoid secretion; is a regulation of aldosterone secretion
Regulates: positively regulates aldosterone secretion
